retinitis pigmentosa 58
Xenopus tropicalis, Alliance of Genome Resources disease annotations

A retinitis pigmentosa that has material basis in mutation in the ZNF513 gene on chromosome 2p23.

Identifier: DOID:0110362
Synonyms: RP58; ZNF513-RELATED CONDITION
Parent terms: is a retinitis pigmentosa
Evidence codes: IEA electronic annotation

Associated genes (1):
- znf513 (zinc finger protein 513): implicated via orthology, IEA based on ZNF513 (Hsa)
